Organism: Mus musculus
Source: miEAA, miRTarBase mature

microRNAs (2):
mmu-miR-190a-5p, mmu-miR-26a-5p

microRNA set: Atp2c1
